Organism: Homo sapiens
Source: CellMarker 2.0
Tissue: Vocal cord
Condition: Laryngeal Squamous Cell Carcinoma

Marker genes (1):
- CLU (clusterin): experiment (PMID 32638385)

Cell type: Epithelial cell, Vocal cord, Laryngeal Squamous Cell Carcinoma
Cell Ontology: CL:0000066
Papers: Cellular heterogeneity landscape in laryngeal squamous cell carcinoma. International journal of cancer 2020 (PMID 32638385)
